Organism: Homo sapiens
Source: Human Reference Atlas ASCT+B tables
Organ: urethra female
References: DOI: 10.1002/path.5751

Gene markers (3):
- KRT13 (keratin 13)
- KRT6A (keratin 6A)
- LYPD3 (LY6/PLAUR domain containing 3)

Cell type: squamous basal epithelia, urethra female
Located in: female urethral meatus
